GO term: nuclear-transcribed mRNA catabolic process, no-go decay
Species: Xenopus laevis
Database: Gene Ontology annotations
Description: The chemical reactions and pathways resulting in the breakdown of the transcript body of a nuclear-transcribed mRNA with stalls in translation elongation.
Identifier: GO:0070966
Synonyms: no-go decay; no-go mRNA decay; nuclear-transcribed mRNA breakdown, no-go decay; nuclear-transcribed mRNA catabolism, no-go decay; nuclear-transcribed mRNA degradation, no-go decay
Parent terms: is a nuclear-transcribed mRNA catabolic process
Aspect: biological process
Evidence codes: IEA electronic annotation; ISS sequence or structural similarity

Genes annotated directly (1):
- pelo.L (pelota homolog L homeolog): acts upstream of or within, IEA; ISS
